Organism: Canis lupus familiaris
Source: Gene Ontology annotations
Aspect: molecular function
Evidence codes: IEA electronic annotation

Genes annotated directly (1):
- ACOT8 (acyl-CoA thioesterase 8): enables, IEA

GO term: succinyl-CoA hydrolase activity
Catalysis of the reaction: H2O + succinyl-CoA = CoA + H+ + succinate.
Identifier: GO:0004778
Parent terms: is a acyl-CoA hydrolase activity
